microRNA set: AUAUACA
Species: Mus musculus
Database: miEAA, miRBase Seed family mature

microRNAs (3):
mmu-miR-669b-3p mmu-miR-669f-3p mmu-miR-467a-3p
